PRR12 (proline rich 12)
Homo sapiens, ChEA3 tissue library, liver

Content: genes co-expressed with the factor in samples of this tissue

Co-expressed genes (300):
TNRC18P1, PRLR, PGR, NKAIN1, PHF21B, RP11-557C9.1, TRPS1, HNRNPA1P14, CTD-2008P7.6, PXDNL, GATA3, ITIH6, CST9, TEAD2, GPR139, RP11-575N15.1, CTD-2046J7.1, ARHGAP35, SYMPK, SDK2, BRIX1P1, PROB1, RP11-88E18.1, TBC1D9, ZNF107,
RP11-124L9.2, PRR36, GRAMD4P8, RP11-16O13.1, CASZ1, HCAR1, WASF5P, TESMIN, ESR1, BPTF, ARID1A, ERBB4, CELSR2, KMT2D, SIPA1L3, SRCAP, MTCL2, IRX5, THSD4, SUPT6H, HOXB13, CHCHD3P1, RGS22, EVL, ELAPOR1,
CNOT3, ZC3H4, HIVEP3, RERE, NHLH2, CREBBP, ZNF609, FAM222B, DACH1, ZNF83, SNRNP70, BAZ2A, ZNF142, PRRC2A, ZNF610, SETD1B, SRGAP1, EP300, MRTFB, NCOA6, PKD1P6, NUFIP2, RAD17P1, SLC25A39P1, ZNF808,
MBD6, RIMS1, SLC39A6, SARM1, AC012513.4, RP11-274B21.2, BLTP2, VWA2, BCAS3, TANC2, GSE1, PREX1, SCAF1, KB-1562D12.2, ATN1, ARHGEF38, RP11-486B10.4, MAST2, MED13L, ADCY1, TNRC18, ZNF415P1, EHMT1, C1QBPP2, BRD4,
ZFHX2, STRN4, POLR2A, MYPOP, TPSG1, LENG8, ARSG, IGF1R, BCL9, SPEN, SETD1A, TLE3, SERTAD4, KCTD15, SRRM2, MAU2, ANKRD11, CACNG4, NFIC, EP400, INPP5J, MECP2, NPLOC4, LLNLR-304A6.2, DROSHA,
MED25, SMARCA4, SPACA6, FBRS, ZNF865, PRRC2B, MAPT, POTEI, SYCP2, RNF44, PHF12, BICRA, ZNF138, CHD3, USP17L19, DOT1L, RP11-497H16.5, TFAP2A, KDM4B, GREB1L, KMT2C, ATXN2L, GUCY1B2, CELSR1, PCDHGB1,
KATNIP, SYNGAP1, COL27A1, ANO8, ABO, MAML1, HCFC1, ZNF680P1, PCDHGA5, DISP3, NCOR2, MARK2, CNNM4, NUMA1, SHANK2, REPS2, ARFGEF3, ANKHD1-EIF4EBP3, RP11-115D7.3, CRTC1, BCL2, ADCY6, SPDYE3, SAMD4B, PIK3R3,
SLC35E2B, NPIPB5, TET3, PIP5K1C, PACS1, ZMYND8, YLPM1, U2AF2, MDC1, CIC, WNK1, RP11-311D14.1, TRRAP, ALMS1, ZNF646, ANKMY1, GIT1, TRAF4, PROSER3, PRKD2, WIZ, HNRNPUL1, ARHGEF34P, CH17-64J14.4, LRGUK,
RP11-376N17.4, ZNF473, PPP1R37, RP11-98J23.1, SPDEF, RP11-1264N5.1, TULP4, RAI1, ARID2, MED12, CHD6, CTPS2, MYO9B, ZNF701, GON4L, YJEFN3, MTND2P31, PTPN23, RP11-345P4.6, CBX1P2, PROCA1, NBEAL2, OR2W6P, PKD1, FOXK1,
NACC1, OR4C5, LA16C-431H6.6, DPRXP4, SIN3B, ZNF92, RP11-1212A22.1, TCF20, NUP214, RP11-504G3.4, UBAP2L, AL050303.11, FGD1, ZMIZ1, INPP4B, PKD1P1, POM121, PBX1, PAK4, CYTH2, RPTOR, ACIN1, TSC2, NCKAP5, FAM193A,
TBC1D10B, RIMS4, PRKACB, MTA3, RP11-124L9.1, MYO6, CACNA2D2, MNMIP1, AC004813.1, ZNF532, MORC2, ARHGAP39, ZNF282, INTS1, FIZ1, CCDC97, RUNX1, ZNF213, PATZ1, KHSRP, TAOK2, RP11-958N24.1, AGAP1, BTBD2, GPRC5D,
ARHGAP33, PPP1R13L, IFT140, RP11-216M21.1, ZC3H7B, PCGF2, PPP1R12C, SEPHS1P1, FBRSL1, PIAS4, NCKAP5L, HOXC6, CAPN15, RGL2, GARIN3P1, PCNX3, SPDYE16, SMARCC2, NPIPB3, KMT5C, FBXL19, GATAD2B, SCAMP4, FASN, SIX5
